Organism: Mus musculus
Source: miEAA, miRTarBase mature

microRNAs (1):
- mmu-miR-149-5p

microRNA set: Dab2ip
